sperm midpiece
Homo sapiens, Harmonizome dataset COMPARTMENTS Text-mining Protein Localization Evidence Scores

The highly organized segment of the sperm flagellum which begins at the connecting piece and is characterized by the presence of 9 outer dense fibers (ODFs) that lie outside each of the 9 outer axonemal microtubule doublets and by a sheath of mitochondria that encloses the ODFs and the axoneme; the midpiece terminates about one-fourth of the way down the sperm flagellum at the annulus, which marks the beginning of the principal piece. (Gene Ontology, GO_0097225)

Set type: cellular component
Association: protein-cellular component associations from automated text-mining of biomedical literature
Measurement: association by text-mining

Genes (30):
ATP5MK KATNAL2 SFXN2 STARD6 AKAP11 PAQR7 SCD5 KLC3 SPAM1 CYP17A1 AK2 HAS2 RAPSN AK1 HSPD1 TJP2 HAS1 SCD HPRT1 DNAH9 SHBG ATP2A2 MSH6 CDSN VCL
ACO2 SREBF1 CHRNA4 ESR2 FYN
